# sodium-dependent organic cation transport

Organism: Rattus norvegicus
Source: Gene Ontology annotations
Aspect: biological process
Evidence codes: ISO sequence orthology

The directed, sodium-dependent, movement of organic cations into, out of or within a cell, or between cells, by means of some agent such as a transporter or pore.

Genes annotated directly (1):
- Slc22a5 (solute carrier family 22 member 5): involved in, ISO

Identifier: GO:0070715
Parent terms: is a transmembrane transport
